Organism: Sus scrofa
Source: Gene Ontology annotations
Aspect: molecular function
Evidence codes: IEA electronic annotation

Genes annotated directly (2):
- TRMT2A (tRNA methyltransferase 2 homolog A): enables, IEA
- TRMT2B (tRNA methyltransferase 2 homolog B): enables, IEA

GO term: tRNA (uracil(54)-C5)-methyltransferase activity, S-adenosyl methionine-dependent
Catalysis of the reaction: S-adenosyl-L-methionine + uridine54 in tRNA = 5-methyluridine54 in tRNA + H+ + S-adenosyl-L-homocysteine.
Identifier: GO:0030697
Synonyms: S-adenosyl methionine-dependent tRNA (m5U54) methyltransferase activity; S-adenosylmethionine-dependent tRNA (m5U54) methyltransferase activity; tRNA (uracil(54)-C(5))-methyltransferase activity, S-adenosyl methionine-dependent
Parent terms: is a S-adenosylmethionine-dependent methyltransferase activity; is a tRNA (uridine) methyltransferase activity
